Organism: Sus scrofa
Source: Gene Ontology annotations
Aspect: biological process
Evidence codes: ISS sequence or structural similarity

Genes annotated directly (1):
- ARL6IP5 (ADP ribosylation factor like GTPase 6 interacting protein 5): involved in, ISS

GO term: negative regulation of L-glutamate import across plasma membrane
Any process that stops, prevents or reduces the frequency, rate or extent of L-glutamate import into a cell.
Identifier: GO:0002037
Synonyms: down regulation of L-glutamate import; down-regulation of L-glutamate import; downregulation of L-glutamate import
Parent terms: is a regulation of L-glutamate import across plasma membrane; is a negative regulation of organic acid transport; is a negative regulation of transmembrane transport; is a negative regulation of amino acid transport
Regulates: negatively regulates L-glutamate import across plasma membrane
